Organism: Rattus norvegicus
Source: PathWhiz, Enrichment Map gene sets
Note: members projected from human orthologs

Genes (6):
- Papss2 (3'-phosphoadenosine 5'-phosphosulfate synthase 2)
- Sult2b1 (sulfotransferase family 2B member 1)
- Sult1a1 (sulfotransferase family 1A member 1)
- Suox (sulfite oxidase)
- Bpnt1 (3'(2'), 5'-bisphosphate nucleotidase 1)
- Chst11 (carbohydrate sulfotransferase 11)

Pathway: Sulfate Sulfite Metabolism
Identifier: PW000040
